# muscle cell of abdominal 2 ventral oblique muscle 6

Organism: Drosophila melanogaster
Source: Alliance of Genome Resources curated wild-type expression

Any muscle cell (FBbt:00005074) that is part of some abdominal 2 ventral oblique muscle 6 (FBbt:00058525).

Genes expressed here (3):
- mtSSB (mitochondrial single stranded DNA-binding protein): (larval stage, protein expression) PMID:1460464
- nau (nautilus): (embryonic stage 16, in situ reporter) PMID:1902570; (embryonic stage 15, in situ reporter) PMID:1902570; 6 more
- Tl (Toll): (embryonic stage, in situ reporter) PMID:1505024

Identifier: FBbt:00000707
Synonyms: A2 VO6 cell
Parent terms: is a muscle cell of ventral oblique muscle 6; is a abdominal 2 ventral oblique muscle cell; part of abdominal 2 ventral oblique muscle 6
